MP_ABNORMAL_GLYCOGEN_CATABOLISM
Mus musculus, MSigDB 2026.2.Mm, Mammalian Phenotype Ontology

inability to breakdown glycogen; or reduced or increased rate of glycogen breakdown

Exact source: MP:0002713

Members (11):
- Cebpb (CCAAT/enhancer binding protein beta)
- Ckm (creatine kinase, muscle)
- Gbe1 (1,4-alpha-glucan branching enzyme 1)
- Gys1 (glycogen synthase 1, muscle)
- Gys2 (glycogen synthase 2)
- Hmgb1 (high mobility group box 1)
- Mgam (maltase-glucoamylase)
- Nhlrc1 (NHL repeat containing 1)
- Phkb (phosphorylase kinase beta)
- Pitpna (phosphatidylinositol transfer protein, alpha)
- Prkab2 (protein kinase, AMP-activated, beta 2 non-catalytic subunit)
